Ischial nerve
Rattus norvegicus, miEAA, Published expressed tissue mature

microRNAs (275):
rno-let-7a-1-3p, rno-let-7a-5p, rno-let-7b, rno-let-7b-3p, rno-let-7c-1-3p, rno-let-7c-5p, rno-let-7d, rno-let-7d-3p, rno-let-7e, rno-let-7f-5p, rno-let-7i, rno-miR-1-3p, rno-miR-1-5p, rno-miR-100-5p, rno-miR-101a-3p, rno-miR-101b-3p, rno-miR-103-3p, rno-miR-106b-5p, rno-miR-107-3p, rno-miR-10a-5p, rno-miR-10b-5p, rno-miR-1188-3p, rno-miR-1224, rno-miR-124-3p, rno-miR-1249,
rno-miR-125a-3p, rno-miR-125a-5p, rno-miR-125b-5p, rno-miR-126a-3p, rno-miR-126a-5p, rno-miR-127-3p, rno-miR-127-5p, rno-miR-128-3p, rno-miR-129-1-3p, rno-miR-129-2-3p, rno-miR-130a-3p, rno-miR-132-3p, rno-miR-133b-3p, rno-miR-134-5p, rno-miR-136-3p, rno-miR-136-5p, rno-miR-137-3p, rno-miR-138-5p, rno-miR-139-3p, rno-miR-139-5p, rno-miR-140-3p, rno-miR-140-5p, rno-miR-142-3p, rno-miR-142-5p, rno-miR-143-3p,
rno-miR-145-5p, rno-miR-146a-5p, rno-miR-146b-5p, rno-miR-148b-3p, rno-miR-150-3p, rno-miR-150-5p, rno-miR-151-5p, rno-miR-152-3p, rno-miR-154-3p, rno-miR-154-5p, rno-miR-15b-5p, rno-miR-16-5p, rno-miR-17-5p, rno-miR-181a-1-3p, rno-miR-181a-5p, rno-miR-181b-5p, rno-miR-181c-5p, rno-miR-181d-5p, rno-miR-182, rno-miR-183-5p, rno-miR-185-5p, rno-miR-186-5p, rno-miR-188-5p, rno-miR-18a-5p, rno-miR-190a-5p,
rno-miR-191a-3p, rno-miR-192-5p, rno-miR-193a-3p, rno-miR-193a-5p, rno-miR-194-5p, rno-miR-1949, rno-miR-195-5p, rno-miR-196a-5p, rno-miR-196b-5p, rno-miR-196c-5p, rno-miR-199a-3p, rno-miR-199a-5p, rno-miR-19a-3p, rno-miR-19b-3p, rno-miR-200c-3p, rno-miR-202-3p, rno-miR-203a-3p, rno-miR-204-3p, rno-miR-204-5p, rno-miR-205, rno-miR-20a-5p, rno-miR-20b-5p, rno-miR-21-5p, rno-miR-210-3p, rno-miR-211-3p,
rno-miR-211-5p, rno-miR-214-3p, rno-miR-218a-5p, rno-miR-219a-5p, rno-miR-22-3p, rno-miR-22-5p, rno-miR-221-3p, rno-miR-222-3p, rno-miR-223-3p, rno-miR-224-5p, rno-miR-23a-3p, rno-miR-23b-3p, rno-miR-24-2-5p, rno-miR-24-3p, rno-miR-25-3p, rno-miR-26a-5p, rno-miR-26b-5p, rno-miR-27a-3p, rno-miR-27b-3p, rno-miR-28-5p, rno-miR-290, rno-miR-296-5p, rno-miR-298-5p, rno-miR-2985, rno-miR-299a-5p,
rno-miR-299b-3p, rno-miR-29a-3p, rno-miR-29a-5p, rno-miR-29b-3p, rno-miR-29c-3p, rno-miR-29c-5p, rno-miR-300-3p, rno-miR-301a-3p, rno-miR-3085, rno-miR-30a-3p, rno-miR-30a-5p, rno-miR-30b-3p, rno-miR-30b-5p, rno-miR-30c-2-3p, rno-miR-30c-5p, rno-miR-30d-5p, rno-miR-30e-3p, rno-miR-30e-5p, rno-miR-32-5p, rno-miR-320-3p, rno-miR-322-3p, rno-miR-322-5p, rno-miR-323-3p, rno-miR-324-3p, rno-miR-324-5p,
rno-miR-325-3p, rno-miR-326-3p, rno-miR-327, rno-miR-328a-3p, rno-miR-328a-5p, rno-miR-329-3p, rno-miR-33-5p, rno-miR-331-3p, rno-miR-335, rno-miR-337-3p, rno-miR-337-5p, rno-miR-338-3p, rno-miR-338-5p, rno-miR-340-3p, rno-miR-340-5p, rno-miR-341, rno-miR-342-3p, rno-miR-345-5p, rno-miR-347, rno-miR-34a-3p, rno-miR-34a-5p, rno-miR-34b-5p, rno-miR-34c-5p, rno-miR-350, rno-miR-352,
rno-miR-3544, rno-miR-3547, rno-miR-3549, rno-miR-3558-3p, rno-miR-3559-5p, rno-miR-3562, rno-miR-3564, rno-miR-3573-3p, rno-miR-3584-5p, rno-miR-3588, rno-miR-361-5p, rno-miR-362-3p, rno-miR-362-5p, rno-miR-363-3p, rno-miR-365-3p, rno-miR-369-3p, rno-miR-369-5p, rno-miR-370-3p, rno-miR-374-5p, rno-miR-376a-3p, rno-miR-376b-3p, rno-miR-376b-5p, rno-miR-376c-3p, rno-miR-377-3p, rno-miR-378a-3p,
rno-miR-378a-5p, rno-miR-379-3p, rno-miR-379-5p, rno-miR-380-3p, rno-miR-381-3p, rno-miR-382-3p, rno-miR-382-5p, rno-miR-384-5p, rno-miR-409a-3p, rno-miR-409a-5p, rno-miR-410-3p, rno-miR-411-3p, rno-miR-411-5p, rno-miR-421-3p, rno-miR-423-5p, rno-miR-425-5p, rno-miR-431, rno-miR-433-3p, rno-miR-433-5p, rno-miR-434-3p, rno-miR-434-5p, rno-miR-450a-5p, rno-miR-451-5p, rno-miR-455-3p, rno-miR-455-5p,
rno-miR-466b-2-3p, rno-miR-466b-3p, rno-miR-466b-5p, rno-miR-483-3p, rno-miR-483-5p, rno-miR-484, rno-miR-485-5p, rno-miR-487b-3p, rno-miR-494-3p, rno-miR-495, rno-miR-496-3p, rno-miR-497-5p, rno-miR-499-5p, rno-miR-500-3p, rno-miR-503-5p, rno-miR-505-3p, rno-miR-505-5p, rno-miR-511-3p, rno-miR-532-3p, rno-miR-532-5p, rno-miR-539-5p, rno-miR-541-5p, rno-miR-542-3p, rno-miR-542-5p, rno-miR-543-3p,
rno-miR-551b-3p, rno-miR-582-3p, rno-miR-582-5p, rno-miR-598-3p, rno-miR-652-3p, rno-miR-652-5p, rno-miR-664-3p, rno-miR-667-3p, rno-miR-672-5p, rno-miR-674-3p, rno-miR-674-5p, rno-miR-702-3p, rno-miR-7a-1-3p, rno-miR-7a-5p, rno-miR-872-5p, rno-miR-874-3p, rno-miR-92a-3p, rno-miR-93-5p, rno-miR-96-5p, rno-miR-98-5p, rno-miR-99a-3p, rno-miR-99a-5p, rno-miR-99b-5p, rno-miR-9a-3p, rno-miR-9a-5p
